perinatal lethality
Mus musculus (genes given as human orthologs), Harmonizome dataset MPO Gene-Phenotype Associations

Link: http://www.informatics.jax.org/searches/Phat.cgi?id=MP:0002081
Set type: phenotype
Association: gene-phenotype associations from phenotyping studies of knockout mice
Measurement: association by various assays depending on phenotype

Genes (923):
ABCA1, ABCA12, ABCA3, ABHD5, ABL1, ACAN, ACKR3, ACTG1, ACTN4, ACVR1, ACVR2A, ADA, ADAM17, ADAM22, ADAMTS1, ADGRA2, ADRA2B, AEBP1, AFF4, AGO2, AGRN, AKAP6, ALDH1A3, ALOX12B, ALOXE3,
ALX1, ALX3, ALX4, AMER1, ANK1, ANK2, ANO6, ANP32B, AP3B1, APAF1, APC, ARF6, ARHGAP1, ARHGAP35, ARHGAP5, ARID1A, ARID5B, ARNT2, ARRDC3, ARX, ASCL1, ASS1, ASXL1, ATF2, ATF4,
ATF5, ATG16L1, ATG5, ATG7, ATG9A, ATOH1, ATOX1, ATP1A2, ATP1A3, ATP2A1, ATP2A2, ATP7A, ATXN1L, AZIN1, B3GNT5, B4GALT1, B9D1, BAG6, BAHCC1, BARX1, BBS4, BCL10, BCL11A, BCL11B, BICC1,
BIN1, BIRC6, BLMH, BMP1, BMP4, BMP7, BMPER, BMPR2, BNC2, BPNT2, BRCA2, BRD2, BUB1, BUB1B, CACNA1C, CACNA1S, CACNB1, CADPS, CALD1, CAPRIN1, CARD10, CARM1, CASK, CASP3, CASP9,
CBFB, CBL, CBX2, CBX4, CC2D1A, CCDC47, CCN1, CCN2, CDK5, CDKN1C, CDON, CDSN, CEBPA, CEBPB, CEBPG, CECR2, CELF4, CELSR1, CELSR3, CERS3, CHAT, CHRD, CHRNA1, CHRNA4, CHRNA7,
CHRNG, CHST11, CHST14, CHUK, CIAPIN1, CITED1, CITED2, CLDN1, CLDN5, CLEC16A, CLEC1B, CLIP3, CLP1, CNBP, CNGA2, CNTFR, COL11A1, COL12A1, COL1A1, COL1A2, COL27A1, COL2A1, COL4A1, COL5A2, CRB3,
CREB3L2, CREB5, CREBBP, CRIM1, CRK, CRLF1, CRPPA, CSF2, CTNNA2, CTNNB1, CTNNBIP1, CUL7, CUX1, CXCL12, CXCL14, CXCR4, CYCS, CYFIP2, CYLD, CYP11A1, CYP1A2, CYP26A1, CYP26B1, CYP7A1, DAAM1,
DACH1, DACT1, DAND5, DBH, DBX1, DCC, DCHS1, DCLRE1B, DEAF1, DERL2, DGAT2, DGKD, DHCR7, DHRS3, DICER1, DIO3, DISP1, DKK1, DLG1, DLK1, DLL1, DLX2, DLX5, DLX6, DMRT2,
DNAAF4, DNAH5, DNASE2, DNM2, DNMT3B, DOK7, DPH1, DPP9, DPPA4, DSCAM, DUSP16, DVL2, DYNC1H1, EBF3, ECE1, ECEL1, EDA, EDN1, EDNRA, EDNRB, EEF2, EFEMP2, EFNB1, EFNB2, EGFR,
EGR2, EHD1, EIF2S1, EIF4E2, ELOVL1, ELOVL4, EMX2, EN1, EP300, EPAS1, EPHA3, ERBB2, ERBB3, ETS1, EVC, EVC2, EYA1, EYA4, F10, F2, F2RL1, F3, F5, F7, FAH,
FANCD2, FAT1, FAT4, FBLN1, FBXO11, FBXO45, FBXW8, FEN1, FENDRR, FEV, FEZF1, FGF10, FGF18, FGF3, FGF8, FGF9, FGFR1, FGFR2, FGFR3, FGFRL1, FKBP1A, FKBP8, FKRP, FLNB, FLNC,
FLT4, FMN1, FNDC3B, FOS, FOXA2, FOXB1, FOXC1, FOXC2, FOXD1, FOXF1, FOXF2, FOXG1, FOXI1, FOXI3, FOXM1, FOXP2, FREM2, FSHR, FST, FSTL1, FUS, FUZ, FXR1, FZD2, FZD3,
G3BP1, GABBR1, GABRA1, GABRB3, GABRG2, GAD1, GAK, GATA1, GATA2, GATA3, GATA4, GBA1, GBE1, GBX2, GCM2, GDF1, GDF11, GDNF, GFRA1, GGA1, GGA2, GGA3, GGCX, GHR, GIGYF2,
GIT1, GJA1, GJA5, GLCE, GLI2, GLI3, GLS, GNAO1, GNAQ, GNAS, GNB1, GPC3, GPHN, GPR4, GPRC5B, GRB10, GRB2, GREM1, GRHL3, GRID2, GRIN1, GRIN2B, GRIP1, GSC, GSK3B,
GSX1, GSX2, GTF2A1, GUCY1B1, GUSB, GYS1, H3-3A, HADHA, HAND2, HAPLN1, HAT1, HBEGF, HDAC2, HDAC8, HECTD1, HELLS, HES1, HES7, HESX1, HEXIM1, HEY2, HHAT, HHIP, HIC1, HIKESHI,
HIP1, HLTF, HLX, HMGB1, HMOX1, HMX1, HOPX, HOXA1, HOXA2, HOXA3, HOXA5, HOXB1, HOXB2, HOXB3, HOXB4, HPGD, HPS1, HS2ST1, HSPA5, HSPG2, HTT, ID2, IFT172, IFT25, IFT27,
IFT80, IGF1, IGF1R, IGF2BP1, IGF2R, IHH, IL6ST, ILF3, ILK, INHBA, INPP5E, INSM1, IRF6, ISL1, ISL2, ISLR2, ITGA3, ITGA6, ITGAV, ITGB1, ITGB2, ITGB3, ITGB4, ITPA, JAG2,
JAK1, JARID2, JMJD6, JPH1, JUN, KAT6A, KCMF1, KCNJ2, KCNQ2, KCNQ3, KDF1, KDM5A, KDM6A, KDM6B, KHDRBS1, KIF1A, KIF1B, KIF26B, KIF2A, KIF5A, KIF7, KIT, KITLG, KLF3, KLF4,
KMT2A, KMT2B, KMT2C, KMT2E, KMT5B, KRT1, KRT10, KRT16, KRT5, L3MBTL3, LAMA2, LAMA4, LAMB3, LAMC1, LARP7, LATS1, LBR, LBX1, LCP2, LDB3, LFNG, LGI4, LGR4, LGR5, LHX1,
LHX3, LHX4, LHX8, LIFR, LIN28A, LLGL1, LMNB1, LMNB2, LMO4, LMX1B, LOX, LPAR1, LPCAT1, LPL, LPP, LRP1, LRP2, LRP4, LRP6, LTBP1, LUZP1, MADD, MAEA, MAF, MAFB,
MAGEL2, MAGI2, MAN1A2, MAP1B, MAP3K12, MAP3K4, MAP6, MAPK1, MAPK6, MAPK8IP3, MARCKS, MBOAT7, MBTD1, MCM4, MCPH1, MECOM, MEF2C, MEG3, MESP2, MEST, MET, MEX3C, MGRN1, MIA3, MKS1,
MLLT3, MMUT, MN1, MNT, MNX1, MORC3, MORF4L1, MOSPD3, MRTFB, MSX1, MTA2, MTM1, MUSK, MYC, MYCBP2, MYCN, MYF5, MYF6, MYH10, MYH11, MYL11, MYOG, MYT1, NABP2, NALCN,
NBEA, NCOA6, NDN, NDST1, NEDD4, NEDD4L, NEK7, NEK8, NELL1, NEO1, NEUROD1, NEUROG1, NEUROG2, NFAT5, NFE2, NFE2L1, NFIB, NGFR, NKX2-1, NKX3-2, NKX6-1, NLK, NMNAT2, NODAL, NOG,
NOS3, NOTCH2, NPEPPS, NPHS1, NPHS2, NPM1, NR2F1, NR2F2, NR3C1, NR4A2, NR5A1, NRG1, NRK, NRP2, NSD2, NSDHL, NTF3, NTN1, NTRK2, NUAK1, NUBP1, NUP50, NUP98, NXN, OAT,
OCA2, OED, OLIG2, OLIG3, ORAI1, OSR2, OTX1, OTX2, OXCT1, P2RY4, PAX2, PAX3, PAX6, PAX9, PBX3, PC, PCGF2, PDGFB, PDGFC, PDGFRA, PDGFRB, PDLIM7, PDPK1, PDPN, PDS5A,
PDS5B, PEX11B, PEX13, PEX2, PEX7, PFN1, PHACTR4, PHC1, PHF13, PHF14, PHF21A, PHOX2B, PIAS1, PIAS4, PIK3CA, PIK3R1, PIKFYVE, PIP4K2B, PIP5K1C, PITPNA, PITX1, PITX2, PKD1, PKDCC, PKHD1,
PKNOX1, PLAGL1, PLOD3, PLXNB2, PLXND1, PNN, PODXL, POLB, POMC, POU2F2, POU3F1, POU3F3, POU4F1, PPM1G, PPME1, PPP1R15B, PRDM16, PRKD1, PROC, PROKR2, PROP1, PROS1, PRRX1, PSAP, PSEN1,
PSIP1, PTBP2, PTF1A, PTGER4, PTGES3, PTGS1, PTGS2, PTH1R, PTHLH, PTK7, PTPN11, PTPRS, PTS, PYGO2, QKI, RABGEF1, RAD23B, RAF1, RANBP9, RAP1B, RAPSN, RARA, RAX, RC3H1, RECQL4,
RET, RFNG, RFX3, RFX4, RHBDF1, RIPK4, RIPPLY2, RIPPLY3, RLN1, ROBO1, ROBO2, ROBO3, ROR1, ROR2, RPGRIP1L, RPL38, RPS7, RRAGA, RSPO2, RTL1, RUNX1, RUNX1T1, RUNX2, RUNX3, RXRA,
RXRB, RYBP, RYK, RYR1, SAFB, SALL1, SALL3, SATB2, SC5D, SCARB1, SCN4A, SCN9A, SCNN1A, SCNN1B, SCRIB, SCUBE1, SDCCAG8, SEC23B, SEMA3C, SEMA4C, SERPINC1, SESTD1, SFN, SFTPB, SH2B1,
SH2D3C, SHH, SHROOM3, SIK3, SIL1, SIM1, SIN3B, SIRT1, SIX1, SIX2, SIX3, SKI, SLC12A5, SLC17A6, SLC18A2, SLC18A3, SLC23A1, SLC23A2, SLC27A4, SLC2A3, SLC32A1, SLC35C1, SLC35D1, SLC4A2, SLC5A3,
SLC5A7, SLC6A9, SLC7A1, SLC7A7, SLCO2A1, SLIT2, SLX4, SMAD2, SMAD7, SMARCAD1, SMARCC2, SMOC1, SNAI2, SNAP25, SNAPIN, SNX5, SOD2, SOSTDC1, SOX10, SOX11, SOX18, SOX2, SOX5, SOX6, SOX9,
SP3, SP4, SP7, SP8, SPI1, SPINK5, SPOP, SPTA1, SPTB, SRSF10, SSBP2, SSR1, SSR3, ST14, STAC3, STAR, STAT3, STIM1, STK11, STK40, STUB1, STXBP1, STXBP3, SUCLA2, SUCO,
SULF2, SUMO1, SV2A, SYK, SYNE1, SYNJ1, TACC3, TAPT1, TASP1, TBX1, TBX10, TBX15, TBX18, TBX22, TBX5, TBXT, TCF15, TCF21, TCF3, TCF4, TCF7L1, TCF7L2, TCOF1, TET2, TFAP2A,
TFAP2B, TFPI, TGFB2, TGFB3, TGM1, TH, THRA, TIE1, TLX3, TMEM38B, TMEM67, TNIP1, TNNT3, TOMM5, TOP2B, TOR1A, TOR1AIP1, TP53BP2, TP63, TPT1, TRAF2, TRAF6, TRIO, TRIP11, TRPS1,
TSHZ1, TSHZ3, TTL, TUBB3, TWIST1, TWSG1, TYR, TYRP1, UBE2L3, UBR4, UNC13A, UNC79, UNCX, USP14, UTF1, VAMP2, VANGL2, VAX1, VEGFA, VEZF1, VSX2, WDPCP, WNT1, WNT11, WNT2,
WNT4, WNT5A, WNT7B, WNT9A, WNT9B, WT1, WWTR1, XRCC2, YBX1, YWHAE, YY1, ZBTB18, ZEB1, ZFAND5, ZFPM1, ZFX, ZIC1, ZIC2, ZIC5, ZNF148, ZNF274, ZNF423, ZNRF3
